# frontometaphyseal dysplasia 2

Organism: Danio rerio
Source: Alliance of Genome Resources disease annotations
Evidence codes: IEA electronic annotation

A frontometaphyseal dysplasia characterized by generalized skeletal dysplasia, deafness, urogenital defects and an increased tendency to form keloid scars that has material basis in heterozygous mutation in MAP3K7 on chromosome 6q15.

Associated genes (1):
- map3k7 (mitogen-activated protein kinase kinase kinase 7): implicated via orthology, IEA based on MAP3K7 (Hsa)

Identifier: DOID:0111787
Synonyms: FMD2
Parent terms: is a autosomal dominant disease; is a frontometaphyseal dysplasia
